# positive regulation of mononuclear cell proliferation

Organism: Bos taurus
Source: Gene Ontology annotations
Aspect: biological process
Evidence codes: IEA electronic annotation

Any process that activates or increases the frequency, rate or extent of mononuclear cell proliferation.

Genes annotated directly (2):
- IL12A (interleukin 12A): involved in, IEA
- IL12B (interleukin 12B): involved in, IEA

Further genes annotated to more specific terms (63):
AGER AIF1 ANXA1 BCL6 BMI1 BOLA-DMB CCDC88B CCL5 CD276 CD28 CD320 CD3E CD40LG CD6 CD74 CD81 EPHB2 FADD FCRL3 FGF10 GPR183 HHLA2 ICOSLG IFNG IGF1
IGF2 IGFBP2 IL12RB1 IL15 IL1A IL1B IL21 IL23A IL2RA IL4 IL6 IL6ST IL7 IRS2 JAK2 LEP MEF2C NCKAP1L PPP3CA PTPN22 PTPRC PYCARD RASAL3 SASH3 SHH
STAT5A STAT5B TFRC TLR9 TMIGD2 TNFRSF13C TNFSF4 TNFSF9 TRAF6 TYK2 VAV3 ZNF335 ZP3

Identifier: GO:0032946
Synonyms: up regulation of mononuclear cell proliferation; up-regulation of mononuclear cell proliferation; upregulation of mononuclear cell proliferation
Parent terms: is a regulation of mononuclear cell proliferation; is a positive regulation of leukocyte proliferation
Regulates: positively regulates mononuclear cell proliferation
Child terms with annotated genes: positive regulation of lymphocyte proliferation (65)
